Organism: Homo sapiens
Source: miEAA, GO Annotations indirect mature

microRNAs (57):
hsa-miR-106a-5p, hsa-miR-323a-5p, hsa-miR-526b-3p, hsa-miR-20a-5p, hsa-miR-302d-3p, hsa-miR-4666a-3p, hsa-miR-6866-3p, hsa-miR-6127, hsa-miR-4261, hsa-miR-150-5p, hsa-miR-142-3p, hsa-miR-372-3p, hsa-miR-3911, hsa-miR-20b-5p, hsa-miR-302a-3p, hsa-miR-6778-3p, hsa-miR-876-3p, hsa-miR-3650, hsa-miR-338-5p, hsa-miR-1295b-3p, hsa-miR-186-3p, hsa-miR-520e-3p, hsa-miR-619-5p, hsa-miR-4496, hsa-miR-551b-5p,
hsa-miR-8485, hsa-miR-520g-3p, hsa-miR-5089-5p, hsa-miR-302c-3p, hsa-miR-302b-3p, hsa-miR-129-5p, hsa-miR-6506-5p, hsa-miR-106b-5p, hsa-miR-6807-5p, hsa-miR-504-3p, hsa-miR-17-5p, hsa-miR-4731-5p, hsa-miR-520d-3p, hsa-miR-512-3p, hsa-miR-520a-3p, hsa-miR-93-5p, hsa-miR-501-3p, hsa-miR-188-5p, hsa-miR-302e, hsa-miR-122-5p, hsa-miR-4325, hsa-miR-520h, hsa-miR-373-3p, hsa-miR-520c-3p, hsa-miR-502-3p,
hsa-miR-520b-3p, hsa-miR-4789-3p, hsa-miR-6747-3p, hsa-miR-7847-3p, hsa-miR-5580-3p, hsa-miR-519d-3p, hsa-miR-5589-5p

microRNA set: MyD88-independent toll-like receptor signaling pathway (GO:0002756)
